# Leukemia_Choi07_06genes

Organism: Homo sapiens
Source: GeneSigDB
Tissue: Leukemia
Study organism: Human
Platform: affy_U133Plus2
Source paper: PMID 16909099, SuppTable41

Supplementary Table 4. Annotations and expression intensities for the probe sets in Fig. 4a.

Genes (6):
- MET (MET proto-oncogene, receptor tyrosine kinase)
- KIR2DS4 (killer cell immunoglobulin like receptor, two Ig domains and short cytoplasmic tail 4 (gene/pseudogene))
- MBD1 (methyl-CpG binding domain protein 1)
- MAGEA3 (MAGE family member A3)
- LHX2 (LIM homeobox 2)
- ETV1 (ETS variant transcription factor 1)
